Hydronephrosis
Homo sapiens, Harmonizome dataset DISEASES Text-mining Gene-Disease Association Evidence Scores 2025

Set type: disease
Association: gene-disease associations from automated text-mining of biomedical literature
Measurement: association by text-mining

Genes (486):
CRP UPK3A ALB AQP2 REN KRT20 KRT7 UPK2 PAX2 HAVCR1 KLK3 LCN2 SIX2 HOXB7 CEACAM5 UPK1B TBX18 CAGE1 AFP GATA3 AGT AVPR2 EYA1 TGFB1 PTH
ACE CST3 WT1 PAX8 SYP HNF1B SLC12A1 MME MAPK8IP1 B2M PRTN3 UPK1A GPT ENO2 F2 AVP CDX2 KIT INS OGA TSHZ3 CD68 AHR TP53 SALL1
F3 KRT5 WNT9B UMOD ROBO2 BMP4 KCNJ1 CD34 CD99 CHGA LHX1 CDH1 FOXF1 ACTG2 MPO CD99L2 SHH GDNF SIX1 PKHD1 CDH16 CD1A HPSE2 CD1E EPO
CD1B NCAM1 FOXD1 HP PLA2R1 NPHS1 IL6 AMACR EGF WNT4 AQP1 CD1C UPK3B CD4 CKM CKMT1B GNRH1 CKMT2 CKB SETBP1 SCNN1G CCL2 MB WNT11 FREM2
BBS10 ATP12A BCL2 GLI3 ATP4A CD1D AGTR1 TNF CD79A CD274 CYP1A1 PTPRC C3 CTNNB1 ESR1 AGXT SIX5 AMBP GAPDH SDC1 NPHS2 FOXC1 FGFR3 BCL6 INSM1
KMT2D CALB2 RET BRAF ERBB2 FRAS1 FN1 KIF12 PGR CALD1 MTOR BBS2 LRIG2 IFNA17 FOXI1 MYH11 GPT2 KRT8 KDM6A NPHP1 CD5 HCN3 SMIM20 PKD1 PIK3C2A
CD8A POMC MTHFSD IL1B CSF3 PECAM1 PIGV AQP3 IFNA2 ACTA2 ANO1 KAT6B WNT7B PIGW CHRM3 TNFRSF8 MYOG EGFR PTHLH WFS1 ACTB AMH PIK3CA PCYT1A SPP1
IFNG CHD7 AGTR2 ALK ALDH1A2 PXDNL PXDN MUC1 IFNA14 IFNA16 IFNA7 IFNA8 IFNA10 BBS1 IFNA6 IFNA21 IFNA5 ACD IFNA13 HOGA1 IFNA4 TNXB PTPRN KRT14 DICER1
DNAH8 SLIT2 CDKN2A GFRA1 FOXC2 PIP IFNA1 SLC7A9 FGF8 PDPN NF1 IL10 PAX5 PTGS2 GRHPR NPPB SLC12A3 ATP6V1B1 DKKL1 CLDN16 BMP7 AKT1 COL4A3 CASR LRP2
MYH14 PKD2 FOLH1 HRAS AR BBS12 GREB1L CD19 CLDN4 ADAMTS13 TP63 IGF1 IFT27 FLNA LMOD1 TBX1 CASP3 SMAD2 CCND1 SMARCB1 SLIT3 PORCN NKX3-1 PTCH1 WDPCP
FGFR2 SMAD3 FGF10 HOXA13 EWSR1 MYOD1 NKX2-1 TAGLN FABP1 SCNN1B PTEN ATP6AP2 CD163 MOCOS MNX1 CCN2 CTLA4 SPRY1 MYC FGF7 KRAS COL4A4 EDN1 TMEM67 VIM
SOX9 APOL1 MCU NAPSA KNG1 NPHP3 PDGFRA KRT19 ITGA8 EMX2 CYP1B1 PDCD1 WNT5A SLC3A1 JUN DLG1 DSTYK IL2 LTBP4 MYOCD ACE2 SMAD9 TTC21B ELN TBX6
CRKL CA2 CD207 FGF20 PIK3CG BMPER SERPINC1 FBN1 PIK3CB C16orf95 PIK3CD MAPK3 BBS7 DNTT CUBN CXCL8 COL1A1 ID2 CNOT11 TIMP1 FGF9 SMAD4 MYLK SLC5A2 IGF2
RARA FOXL1 PTPN11 CEP290 CD38 NRAS NFIA CLCN5 GLI1 TSHZ2 ARID1A FGF3 CHST14 CREBBP SST IL1A FREM1 EXOC5 CYP1A2 FGF2 NUMA1 CR2 TJP1 KCNA3 SHANK3
COL4A5 NPPA BBS5 GREM1 THBD GZF1 ZNHIT3 MAPK8IP2 GCG TBC1D3H CDH17 FGF22 PRL MMP9 FXYD2 FGF16 FGF6 PTGER4 SLC2A9 FGF4 CD44 FGF17 JAG1 HIF1A FGF18
JAK2 FGF5 BBIP1 OXT NEK8 CXCL10 TRPC6 SLC9A3 KRT18 INVS ACR NIPBL VWF ZIC3 IL4 ATP6V0A4 SALL4 KANSL1 IL18 BBS4 OFD1 BBS9 PBRM1 KEAP1 PMS2
MDM2 NOTCH2 MEN1 SMARCA4 ESR2 TRPV5 PTGES CLTRN PLA2G4A VNN1 FFAR2 IL13 GLIS2 HOXD13 PCDHGB2 BGN CCL5 ETFB BRCA1 PCM1 LMX1B TSC2 FRYL OCRL MECP2
WNK4 MKS1 LOC102723407 MSH6 IFT140 NR3C2 DSE TRIM8 B3GLCT FRY ITGB4 SMO DUT-AS1 FGFR1 PDE5A SLC34A1 LEP CISD2 CDC73 CLU DIS3L2 PIGL FUT4 BICC1 LZTS2
PAX6 CDH6 STAT3 SERPINE1 PDGFRB SRC IFT172 ARL13B B4GALT7 HGF CYCS FBLN1 NSD1 ATM SLC22A12 DGCR8 TMEM11 FOXP3 HDAC9 OSR2 TLX1 MLH1 PLG CALB1 PIGT
ATP6V1E1 SCNN1A TIMP2 BRCA2 CELSR1 LBHD2 MMP2 MAP2K1 AS3MT HSPA4L NAA10
